# COV644 OVARY

Organism: Homo sapiens
Source: Enrichr library Cancer Cell Line Encyclopedia
Set type: genes highly expressed in a cancer cell line relative to other lines
Resource: https://portals.broadinstitute.org/ccle/home

Genes (153):
TDRD1, SILC1, SLC22A24, ERLN, CCN6, NEGR1, WNT1, CLDN15, CNOT2, FZD10, IGFL1, ZNF230, NOX1, MATN3, IPCEF1, KCNK15, MYRFL, KCNQ1OT1, RXFP1, SLC6A1, ECEL1, DAW1, ZNF552, NCCRP1, NCKAP5,
UPK3B, FAM3B, SNAPIN, KL, PPP1R36, SLC7A2, UPK1B, MSLN, SPINK4, ABCA7, MIR3936HG, SKP1, ALPP, CLIC6, CACNB2, BTBD16, RIMKLB, CA9, PDCL2, FXYD4, F10, PTP4A1, CGA, KCMF1, ADGRG2,
RAB3IP, WNT10B, YIPF6, ESYT3, PLAAT5, FABP3, OR5E1P, FGF18, ATP6V1C2, SIK1, MYL2, STYXL2, SOX17, TOR1AIP2, GUCA2A, KLK7, CCT2, LOC401463, KLHL31, FGF19, FRS2, CCN5, KLK13, GPR143, INSL4,
MAFK, EN2, CTSE, DENND4B, JTB, MYRF, IGFALS, LINC02901, LPL, LINC00323, C4BPB, C10orf67, PTPRR, HAGHL, FAM163A, SPOCK2, ALPL, SMIM5, SLC27A3, SLC9A2, PSG4, COL4A4, CAPN6, NPFFR2, LOC100128893,
AFDN-DT, FZD10-AS1, KRT71, NR4A2, DKFZP434J0226, MFAP5, LINC00113, CASP9, KLK11, NYAP2, PSG2, AKR7A3, SLC15A2, NPPB, ANO2, PRSS30P, TAS2R40, PICSAR, TMEM151A, GABRR1, TLR8-AS1, TPPP, CCT5, NR4A3, CRTC2,
DLG2, TMPRSS3, ZNF579, YEATS4, SP6, TTC22, C20orf144, MUCL3, SPEM2, RNF32, GUCA2B, INTS3, PDE10A, LGALS13, GKN2, ST6GAL2, TRIM17, HSD3B1, EDN2, CREG2, LINC00473, CARNS1, VTN, INHA, SCARA5,
SOX8, S100A7A, KIT
